# Heart Block

Organism: Rattus norvegicus
Source: Rat Genome Database disease ontology annotations
Evidence codes: ISO sequence orthology

Impaired conduction of cardiac impulse that can occur anywhere along the conduction pathway, such as between the SINOATRIAL NODE and the right atrium (SA block) or between atria and ventricles (AV block). Heart blocks can be classified by the duration, frequency, or completeness of conduction block. Reversibility depends on the degree of structural or functional defects.

Genes annotated directly (17):
- Egr1 (early growth response 1): ISO PMID:15809371
- Ryr2 (ryanodine receptor 2): ISO from ClinVar PMID:23861362
- Casq2 (calsequestrin 2): ISO from ClinVar PMID:25741868
- Obsl1 (obscurin like cytoskeletal adaptor 1): ISO from ClinVar PMID:25741868
- Sox6 (SRY-box transcription factor 6): ISO PMID:10760285
- Cacna1d (calcium voltage-gated channel subunit alpha1 D): ISO from CTD PMID:26831068
- Scn5a (sodium voltage-gated channel alpha subunit 5): ISO from ClinVar PMID:25741868
- Cacna1c (calcium voltage-gated channel subunit alpha1 C): ISO from ClinVar PMID:25741868
- Kcnj5 (potassium inwardly-rectifying channel, subfamily J, member 5): ISO from CTD PMID:26831068
- Scn10a (sodium voltage-gated channel alpha subunit 10): ISO from CTD PMID:20062061
- Kcnq1 (potassium voltage-gated channel subfamily Q member 1): ISO from ClinVar PMID:25741868
- Myh6 (myosin heavy chain 6): ISO from ClinVar PMID:25741868
- Lmna (lamin A/C): ISO from CTD PMID:15996213
- Mtfmt (mitochondrial methionyl-tRNA formyltransferase): ISO from ClinVar PMID:21907147
- Ank2 (ankyrin 2): ISO from ClinVar PMID:25741868
- Ankrd11 (ankyrin repeat domain 11): ISO from ClinVar PMID:25741868
- Akap10 (A-kinase anchoring protein 10): ISO from ClinVar PMID:25741868

Further genes annotated to more specific terms (27):
- Gja5 (gap junction protein, alpha 5)
- Creld1 (CRELD disulfide isomerase 1)
- Trpm4 (transient receptor potential cation channel, subfamily M, member 4)
- Gnb2 (G protein subunit beta 2)
- Exosc5 (exosome component 5)
- Kcna5 (potassium voltage-gated channel subfamily A member 5)
- Snrnp200 (small nuclear ribonucleoprotein U5 subunit 200)
- Agxt (alanine--glyoxylate aminotransferase)
- Nkx2-5 (NK2 homeobox 5)
- Kcnj16 (potassium inwardly-rectifying channel, subfamily J, member 16)
- Agt (angiotensinogen)
- Hcn1 (hyperpolarization-activated cyclic nucleotide-gated potassium channel 1)
- Kdm5b (lysine demethylase 5B)
- Nppa (natriuretic peptide A)
- Twnk (twinkle mtDNA helicase)
- Pomc (proopiomelanocortin)
- Gnai2 (G protein subunit alpha i2)
- Irx5 (iroquois homeobox 5)
- Ago2 (argonaute RISC catalytic component 2)
- Syne1 (spectrin repeat containing nuclear envelope protein 1)
- Ldlr (low density lipoprotein receptor)
- Snta1 (syntrophin, alpha 1)
- Mecp2 (methyl CpG binding protein 2)
- Hcn4 (hyperpolarization activated cyclic nucleotide-gated potassium channel 4)
- Rbm20 (RNA binding motif protein 20)
- Adnp (activity-dependent neuroprotector homeobox)
- Kl (Klotho)

Identifier: DOID:9003163
Synonyms: Atrioventricular Dissociation; Atrioventricular Dissociations; Auriculo Ventricular Dissociation; Auriculo-Ventricular Dissociations; A V Dissociation; A-V Dissociations
Parent terms: is a Cardiac Arrhythmias
Child terms with annotated genes: atrioventricular block (15); atrial standstill 1 (3); sick sinus syndrome (13); CEREBELLAR ATAXIA, BRAIN ABNORMALITIES, AND CARDIAC CONDUCTION DEFECTS (1); Nonprogressive Heart Block (1); Sinoatrial Block (2); Bundle-Branch Block (5); Atrial Septal Defect with Atrioventricular Conduction Defects (1)
